Gene list: negative regulation of insulin-like growth factor receptor signaling pathway
Species: Homo sapiens
Database: Harmonizome dataset GO Biological Process Annotations
Description: Any process that stops, prevents, or reduces the frequency, rate or extent of insulin-like growth factor receptor signaling. (Gene Ontology, GO_0043569)
Link: http://amigo.geneontology.org/amigo/term/GO:0043569
Set type: biological process
Association: gene-biological process associations from curated gene annotations
Measurement: association by literature curation

Genes (7):
- ATXN1 (ataxin 1)
- ATXN7 (ataxin 7)
- BMP2 (bone morphogenetic protein 2)
- BMP5 (bone morphogenetic protein 5)
- CILP (cartilage intermediate layer protein)
- IGFBP5 (insulin like growth factor binding protein 5)
- NKX3-1 (NK3 homeobox 1)
